Set: Melanoma familial
Species: Homo sapiens
Database: Enrichr library Rare Diseases AutoRIF ARCHS4 Predictions
Set type: genes associated with a disease
Resource: https://amp.pharm.mssm.edu/geneshot/

Genes (200):
GRK6, SLAMF7, ARHGAP30, CHMP4B, GRK2, ARHGEF2, TLR2, DHX58, MYH9, SAMD9, OAS1, PIM3, ARRB2, ADAR, AP5B1, SMAP2, FLII, RIPK1, UBALD2, GPSM3, STXBP2, USF2, NBEAL2, OAS2, RAPGEF1,
ARAP1, TYMP, MAPKAPK2, CTSS, ANAPC2, TICAM1, WIPF1, LRP10, EMILIN2, CD68, IGF2R, BCL3, ISY1-RAB43, ADORA2A, ICAM1, GMIP, FURIN, RELB, HLA-B, APH1A, GBP2, MAN2B1, MAP2K3, TRAPPC10, LCP1,
ACTR2, LAPTM5, NFKB2, SPI1, CAPZB, PARP12, IFNGR2, GRN, N4BP1, PTPRJ, RIN3, TRIM25, CEBPB, ELF4, PIK3R5, DNM2, PFKFB3, SUN2, TYK2, PNPLA6, RASSF5, NFKBIE, CHST11, CTDSP1, CMTR1,
CTSZ, TRAPPC14, MED15, GNAI2, GAK, OSCAR, RNF19B, IL10RA, SLC15A3, PARP10, GRAMD1A, SH3BP1, TEP1, TNFRSF1B, TNIP1, STAT5A, NUCB1, SBNO2, CRTC2, SQOR, APOBR, PTPN1, ARHGAP27, LILRB3, NOD2,
MYO9B, LYN, TGFB1, ZC3H12A, LITAF, SUPT6H, LCP2, KHNYN, PLEKHO2, NINJ1, EFHD2, WAS, MOB3C, KLF13, RAB35, RAB5C, TAP1, NCF2, TCIRG1, SECTM1, EHBP1L1, ARHGAP45, PML, MYO1G, VASP,
WDR81, TLR8, MSC, LGALS9, SIGLEC9, MBD2, EHD1, LAMP1, DOCK2, ADAM8, ARHGEF11, STK40, SZRD1, RPS6KA1, ZNFX1, GRINA, PLAUR, ARHGAP4, ANXA11, DCAF15, TMEM127, UNC93B1, FBRS, ADGRE5, ABCD1,
PPP1R18, NFKB1, EML3, PPP6R1, CLCN7, CSK, TLN1, XAB2, LILRB2, MVP, TNFRSF14, THEMIS2, HLA-A, ITGAX, PACSIN2, ELL, NCKAP1L, KDM2A, CYTH1, CCR5, NLRC5, FMNL1, HLA-E, NADK, PILRA,
ZDHHC5, DENND4B, SEPTIN9, TRAF1, CD4, FOSL2, WDR1, UPF1, XPO6, IL4R, PRKCD, MSN, MX2, TNFAIP2, RELT, STX11, STAT6, HCK, HCLS1, PARP14, OGFR, HELZ2, RHOG, MGAT1, IRF1
